GO term: maturation of LSU-rRNA from tricistronic rRNA transcript (SSU-rRNA, 5.8S rRNA, LSU-rRNA)
Species: Caenorhabditis elegans
Database: Gene Ontology annotations
Description: Any process involved in the maturation of a precursor Large SubUnit (LSU) ribosomal RNA (rRNA) molecule into a mature LSU-rRNA molecule from the pre-rRNA molecule originally produced as a tricistronic rRNA transcript that contains the Small Subunit (SSU) rRNA, 5.8S rRNA, and Large Subunit (LSU) in that order from 5' to 3' along the primary transcript.
Identifier: GO:0000463
Parent terms: is a maturation of LSU-rRNA
Child terms with annotated genes: cleavage in ITS2 between 5.8S rRNA and LSU-rRNA of tricistronic rRNA transcript (SSU-rRNA, 5.8S rRNA, LSU-rRNA) (3)
Aspect: biological process
Evidence codes: IBA biological aspect of ancestor; IEA electronic annotation; ISS sequence or structural similarity

Genes annotated directly (4):
- bop-1 (Ribosome biogenesis protein BOP1 homolog): involved in, IBA; IEA
- lpd-7 (Pescadillo homolog): involved in, IBA; IEA
- rpl-35 (Large ribosomal subunit protein uL29): involved in, IEA; IBA
- wdr-12 (Ribosome biogenesis protein WDR12 homolog): involved in, ISS; IEA

Genes annotated directly: involved in, IBA (12):
- B0511.6 (ATP-dependent RNA helicase)
- C16A3.6 (Protein MAK16 homolog)
- F53E10.6 (RRP15-like protein)
- H06I04.3 (Putative rRNA methyltransferase;rRNA methyltransferase)
- lpd-6 (Brix domain-containing protein)
- rbm-34 (RRM domain-containing protein)
- rpl-7 (Large ribosomal subunit protein uL30)
- tsr-2 (Pre-rRNA-processing protein TSR2 homolog)
- W09C5.1 (Ribosome biogenesis protein NSA2 homolog)
- Y54E10A.10 (Ribosome production factor 2 homolog)
- Y94H6A.5 (ATP-dependent RNA helicase;RNA helicase)
- zhit-3 (Box C/D snoRNA protein 1)

Further genes annotated to more specific terms (3):
nol-9 rpl-37.1 rpl-37.2
